# Anethole Trithione

Organism: Homo sapiens
Source: Harmonizome dataset CTD Gene-Chemical Interactions
Set type: chemical
Association: gene-chemical associations by manual literature curation
Measurement: association by literature curation

Genes (14):
NQO1 PTK2 RELA GSR MAOB UGT1A1 PXN GSS CAT TAC1 CALCA NFKB1 GPT TNF

Link: http://ctdbase.org/detail.go?type=chem&acc=D000781
